# melanin-concentrating hormone activity

Organism: Gallus gallus
Source: Gene Ontology annotations
Aspect: molecular function
Evidence codes: IEA electronic annotation

The action characteristic of melanin-concentrating hormone, a cyclic peptide hormone that, upon receptor binding, induces melanin aggregation in melanocytes, and is also involved in regulating food intake and energy balance in mammals.

Genes annotated directly (1):
- PMCH (pro-melanin concentrating hormone): enables, IEA

Identifier: GO:0030354
Parent terms: is a hormone activity
